GO term: negative regulation of GTPase activity
Species: Xenopus tropicalis
Database: Gene Ontology annotations
Description: Any process that stops or reduces the rate of GTP hydrolysis by a GTPase.
Identifier: GO:0034260
Synonyms: down regulation of GTPase activity; down-regulation of GTPase activity; downregulation of GTPase activity; negative regulation of guanosinetriphosphatase activity
Parent terms: is a regulation of GTPase activity; is a negative regulation of biological process; is a negative regulation of hydrolase activity
Aspect: biological process
Evidence codes: ISS sequence or structural similarity

Genes annotated directly (1):
- sh3bp4 (SH3-domain binding protein 4): acts upstream of or within, ISS
